Compound: LITHOSPERMIC ACID
Species: Homo sapiens
Database: Probes & Drugs

Targets (4):
- CA12 (carbonic anhydrase 12): biochemical pActivity 8.32
- CA4 (carbonic anhydrase 4): biochemical pActivity 7.0
- CA7 (carbonic anhydrase 7): biochemical pActivity 6.57
- MMP2 (matrix metallopeptidase 2): biochemical pActivity 4.99
